Organism: Homo sapiens
Source: miEAA, miRWalk GO mature

microRNAs (124):
hsa-let-7a-5p hsa-let-7b-5p hsa-let-7c-5p hsa-let-7d-5p hsa-let-7e-5p hsa-let-7f-5p hsa-miR-1-3p hsa-miR-100-5p hsa-miR-101-3p hsa-miR-103a-3p hsa-miR-106b-5p hsa-miR-10a-5p hsa-miR-10b-5p hsa-miR-1180-3p hsa-miR-122-5p hsa-miR-1224-5p hsa-miR-1226-3p hsa-miR-124-3p hsa-miR-125a-3p hsa-miR-125a-5p hsa-miR-125b-5p hsa-miR-126-3p hsa-miR-1260b hsa-miR-128-3p hsa-miR-1296-5p
hsa-miR-1303 hsa-miR-130a-3p hsa-miR-133a-3p hsa-miR-133b hsa-miR-141-3p hsa-miR-142-3p hsa-miR-143-3p hsa-miR-145-5p hsa-miR-146a-5p hsa-miR-148a-3p hsa-miR-148b-3p hsa-miR-150-5p hsa-miR-151a-3p hsa-miR-151a-5p hsa-miR-155-5p hsa-miR-15a-5p hsa-miR-15b-5p hsa-miR-16-5p hsa-miR-17-5p hsa-miR-181a-5p hsa-miR-181d-5p hsa-miR-182-5p hsa-miR-183-5p hsa-mir-186 hsa-miR-186-5p
hsa-miR-18a-3p hsa-miR-1914-5p hsa-miR-192-5p hsa-miR-193b-3p hsa-miR-195-5p hsa-miR-196a-5p hsa-miR-197-3p hsa-miR-199a-3p hsa-miR-199a-5p hsa-miR-199b-5p hsa-miR-200a-3p hsa-miR-203a-3p hsa-miR-204-5p hsa-miR-205-5p hsa-miR-206 hsa-miR-21-5p hsa-miR-215-5p hsa-miR-221-3p hsa-miR-23b-3p hsa-miR-24-3p hsa-miR-25-3p hsa-miR-26a-5p hsa-miR-26b-5p hsa-miR-27a-3p hsa-miR-27b-3p
hsa-miR-28-5p hsa-miR-29b-3p hsa-miR-301b-3p hsa-miR-30a-5p hsa-miR-30c-5p hsa-miR-31-3p hsa-miR-31-5p hsa-miR-320a-3p hsa-miR-324-3p hsa-miR-326 hsa-miR-328-3p hsa-miR-331-3p hsa-miR-335-5p hsa-miR-340-5p hsa-miR-34a-5p hsa-miR-34b-3p hsa-miR-34b-5p hsa-miR-34c-5p hsa-miR-361-5p hsa-miR-375-3p hsa-miR-378a-5p hsa-miR-409-3p hsa-miR-423-5p hsa-miR-449a hsa-miR-449b-5p
hsa-miR-451a hsa-miR-484 hsa-miR-513a-5p hsa-miR-542-5p hsa-miR-548d-3p hsa-miR-559 hsa-miR-562 hsa-miR-615-3p hsa-miR-625-5p hsa-miR-652-3p hsa-miR-7-5p hsa-miR-708-3p hsa-miR-744-5p hsa-miR-769-5p hsa-miR-877-3p hsa-miR-877-5p hsa-miR-9-5p hsa-miR-92a-3p hsa-miR-92b-3p hsa-miR-93-3p hsa-miR-93-5p hsa-miR-940 hsa-miR-98-5p hsa-miR-99b-5p

microRNA set: GO0007166 cell surface receptor signaling pathway
